Organism: Homo sapiens
Source: Harmonizome dataset CORUM Protein Complexes
Set type: protein complex
Association: protein-protein complex associations from curated complexes
Measurement: association by literature curation

Genes (7):
- CCNC (cyclin C)
- CDK8 (cyclin dependent kinase 8)
- MED10 (mediator complex subunit 10)
- MED14 (mediator complex subunit 14)
- MED21 (mediator complex subunit 21)
- MED23 (mediator complex subunit 23)
- MED6 (mediator complex subunit 6)

Set: NAT complex
A complex that catalyzes the transfer of an acetyl group to the N-terminal residue of a protein acceptor molecule. (Gene Ontology, GO_0031414)
Link: http://mips.helmholtz-muenchen.de/genre/proj/corum/complexdetails.html?id=229
